Relations of Homo sapiens CADM3 in curated interaction databases, through Pathway Commons

CADM3 interacts with MAPT (IntAct) [PMID 35063084]; RNF4 (BioGRID) [PMID 29180619]; SEC11C (IntAct/BioGRID) [PMID 32296183].